# migrasome

Organism: Macaca mulatta
Source: Gene Ontology annotations
Aspect: cellular component
Evidence codes: IBA biological aspect of ancestor; IEA electronic annotation

A vesicular organelle that forms on retraction fibers behind migrating cells and mediates the release of cytoplasmic contents during cell migration.

Genes annotated directly (1):
- EPCIP (exosomal polycystin 1 interacting protein): is active in, IBA | located in, IEA

Genes annotated directly: located in, IEA (4):
- TOMM20 (translocase of outer mitochondrial membrane 20)
- PKD2 (polycystin 2, transient receptor potential cation channel)
- PKD1 (polycystin 1, transient receptor potential channel interacting)
- TSPAN9 (tetraspanin 9)

Identifier: GO:0140494
Parent terms: is a intracellular membrane-bounded organelle
